microRNA set: H6PD
Species: Homo sapiens
Database: miEAA, miRTarBase mature

microRNAs (42):
- hsa-miR-6818-3p
- hsa-miR-8082
- hsa-miR-1182
- hsa-miR-4534
- hsa-miR-7-1-3p
- hsa-miR-4740-5p
- hsa-miR-3664-5p
- hsa-miR-335-5p
- hsa-miR-30e-5p
- hsa-miR-196a-3p
- hsa-miR-4694-3p
- hsa-miR-1322
- hsa-miR-1272
- hsa-miR-6794-3p
- hsa-miR-124-3p
- hsa-miR-30d-5p
- hsa-miR-129-5p
- hsa-miR-6732-3p
- hsa-miR-30c-5p
- hsa-miR-1304-3p
- hsa-miR-10b-5p
- hsa-miR-4639-3p
- hsa-miR-30b-5p
- hsa-miR-1178-5p
- hsa-miR-10a-5p
- hsa-miR-4421
- hsa-miR-30a-5p
- hsa-miR-605-3p
- hsa-miR-3622a-5p
- hsa-miR-4684-5p
- hsa-miR-5699-3p
- hsa-miR-3134
- hsa-miR-8055
- hsa-miR-1269b
- hsa-miR-29a-5p
- hsa-miR-1269a
- hsa-miR-4515
- hsa-miR-593-3p
- hsa-miR-339-5p
- hsa-miR-7-2-3p
- hsa-miR-1288-3p
- hsa-miR-6895-3p
